GO term: COPI-coated vesicle
Species: Rattus norvegicus
Database: Gene Ontology annotations
Description: A vesicle with a coat formed of the COPI coat complex proteins. COPI-coated vesicles are found associated with Golgi membranes at steady state, are involved in Golgi to endoplasmic reticulum (retrograde) vesicle transport, and possibly also in intra-Golgi transport.
Identifier: GO:0030137
Parent terms: is a Golgi-associated vesicle; is a coated vesicle
Child terms with annotated genes: COPI-coated Golgi to ER transport vesicle (2); COPI-coated vesicle membrane (20)
Aspect: cellular component
Evidence codes: IBA biological aspect of ancestor; IDA direct assay; IEA electronic annotation; ISO sequence orthology; ISS sequence or structural similarity

Genes annotated directly (8):
- Actr1a (actin related protein 1A): located in, IDA PMID:10196146
- Arf1 (ARF GTPase 1): located in, IDA PMID:8496147
- Bnip1 (BCL2 interacting protein 1): located in, IDA PMID:18834646
- Cideb (cell death-inducing DFFA-like effector b): located in, IEA
- Sec22b (SEC22 homolog B, vesicle trafficking protein): located in, IDA PMID:18834646
- Tmed10 (transmembrane p24 trafficking protein 10): is active in, IBA | located in, IDA PMID:10214941
- Tmed2 (transmembrane p24 trafficking protein 2): located in, IDA PMID:10214941; ISS
- Use1 (unconventional SNARE in the ER 1): located in, IDA PMID:18834646

Genes annotated directly: located in, IEA; ISO (4):
Copa, Arcn1, Copb1, Vma22

Genes annotated directly: located in, ISO (7):
Cope, Copg2, Dipk2a, Lman2, Pacs1, Pacsin1, Smn1

Further genes annotated to more specific terms (15):
Copg1, Kdelr1, Copz2, Gnas, Copz1, Golga5, AABR07071244.1, Tmed7, Kdelr2, Vma12, Ccdc88a, Copb2, Scyl1, Kdelr3, Tmed3
